Gene set: PMS2
Species: Homo sapiens
Database: Harmonizome dataset Pathway Commons Protein-Protein Interactions
Description: PMS2 postmeiotic segregation increased 2 (S. cerevisiae). This gene is one of the PMS2 gene family members found in clusters on chromosome 7. The product of this gene is involved in DNA mismatch repair. It forms a heterodimer with MLH1 and this complex interacts with other complexes bound to mismatched bases. Mutations in this gene are associated with hereditary nonpolyposis colorectal cancer, Turcot syndrome, and are a cause of supratentorial primitive neuroectodermal tumors. Alternatively spliced transcript variants have been observed for this gene. [provided by RefSeq, Jul 2008] (NCBI Entrez Gene Database, 5395)
Link: http://www.ncbi.nlm.nih.gov/gene/5395
Set type: interacting protein
Association: protein-protein associations from low-throughput or high-throughput protein-protein interaction data
Measurement: association by data aggregation

Genes (131):
KPNA2 FSCN1 COPA MSH2 PTP4A2 MSH3 PMS1 TPRG1L ABHD16A UBC MMS19 KPNB1 PTPRH DDX47 PLPP2 SERPINF1 PARP12 PIK3C2A EXOC3 RAPGEFL1 CKB SPTAN1 BRIP1 ABCC3 CAPN5
BRCA1 LMNA DDB1 HNF4A PCNA LGALS4 CLIC1 NRF1 RPS2 RPS5 CYLD RFC4 XPO1 DES FANCG PSD3 RFC2 CUTA YWHAE CTSB AGR2 PSMC6 ACO2 EEF2 TRIM23
CAB39L VAMP8 YWHAZ TOPBP1 TP73 UBR5 ANXA6 ACTG2 HSD17B3 ARAF SMARCA4 ELP6 ATAD3A PRKDC NONO PPP2CA ZER1 NT5C3B ACTG1 TMSB4X PSMD5 SLC25A23 EEF1G COPB1 ANXA2
RRBP1 NCF4 AIFM1 NDRG1 NDUFS8 EXO1 MSH6 NSUN2 FLNB IL20RA GABARAP SELENBP1 CKAP4 RFC3 SEC61A1 PSD2 ACER3 SQSTM1 VPS51 COPG1 MLH1 STAP2 FAN1 PSMC1 PARVA
UBB APRT FANCI MYL6 FANCD2 EIF2A MCM3 BRCA2 ALDOA SPRTN PTGDS PSMC3 NSF ASS1 IGKC FLNC RUVBL1 TAGLN RUVBL2 FBXO32 RAD23B GSTP1 NDFIP2 FCGBP TXN2
COPG2 RPS16 MAP2K6 PSMC2 MUC2 CLSPN
